Set: fatty-acyl-CoA biosynthetic process (GO:0046949)
Species: Drosophila melanogaster
Database: FlyEnrichr library GO Biological Process GeneRIF Predicted zscore
Set type: genes predicted for the term from their co-expression with genes already linked to it

Genes (109):
- pyd3 (pyd3)
- mino (minotaur)
- mAcon1 (Mitochondrial aconitase 1)
- whd (withered)
- Lpin (Lipin)
- for (foraging)
- Desat1 (Desaturase 1)
- LpR1 (Lipophorin receptor 1)
- Adh (Alcohol dehydrogenase)
- daw (dawdle)
- Nep4 (Neprilysin 4)
- SdhB (Succinate dehydrogenase, subunit B (iron-sulfur))
- bdl (borderless)
- Fmo-2 (Flavin-containing monooxygenase 2)
- Ncc69 (sodium chloride cotransporter 69)
- Gpo1 (Glycerophosphate oxidase 1)
- Lsd-1 (Lipid storage droplet-1)
- Rim2 (Replication in mitochondria 2)
- DNaseII (Deoxyribonuclease II)
- AkhR (Adipokinetic hormone receptor)
- Apoltp (Apolipoprotein lipid transfer particle)
- wupA (wings up A)
- Acsl (Acyl-CoA synthetase long-chain)
- speck (speck)
- anchor (anchor)
- Spn42Dd (Serpin 42Dd)
- fbl (fumble)
- Alas (Aminolevulinate synthase)
- CrzR (Corazonin receptor)
- CG6178 (uncharacterized protein)
- Idgf4 (Imaginal disc growth factor 4)
- eas (easily shocked)
- Thor (thor)
- Iris (iris)
- fon (fondue)
- Acer (Angiotensin-converting enzyme-related)
- Rift (Riboflavin transporter)
- wat (waterproof)
- Pdxk (Pyridoxal kinase)
- Fhos (Formin homology 2 domain containing)
- gzl (godzilla E3 ubiquitin protein ligase)
- Idh (Isocitrate dehydrogenase)
- CG3632 (uncharacterized protein)
- Marf (Mitochondrial assembly regulatory factor)
- Est-6 (Esterase 6)
- mxt (mextli)
- PGRP-LC (Peptidoglycan recognition protein LC)
- Amph (Amphiphysin)
- Sap-r (Saposin-related)
- Gpdh1 (Glycerol-3-phosphate dehydrogenase 1)
- RFeSP (Rieske iron-sulfur protein)
- Idgf2 (Imaginal disc growth factor 2)
- Nha1 (Na[+]/H[+] hydrogen antiporter 1)
- Eno (Enolase)
- pug (pugilist)
- SPE (Spatzle-Processing Enzyme)
- Nha2 (Na[+]/H[+] hydrogen antiporter 2)
- Sesn (Sestrin)
- Strn-Mlck (Stretchin-Mlck)
- CG17919 (uncharacterized protein)
- Mpc1 (Mitochondrial pyruvate carrier)
- Zasp66 (Z band alternatively spliced PDZ-motif protein 66)
- sals (sarcomere length short)
- foxo (forkhead box, sub-group O)
- Tps1 (Trehalose-6-phosphate synthase 1)
- v (vermilion)
- Gba1b (Glucocerebrosidase 1b)
- cry (cryptochrome)
- wit (wishful thinking)
- Indy (I'm not dead yet)
- Pdh (Photoreceptor dehydrogenase)
- modSP (modular serine protease)
- Dif (Dorsal-related immunity factor)
- stmA (stambha A)
- Lapsyn (Leucine-rich repeat activity-regulated protein at synapses)
- ninaE (neither inactivation nor afterpotential E)
- ninaC (neither inactivation nor afterpotential C)
- Irk2 (Inwardly rectifying potassium channel 2)
- Mtpbeta (Mitochondrial trifunctional protein beta subunit)
- nec (necrotic)
- Oda (Ornithine decarboxylase antizyme)
- D2hgdh (D-2-hydroxyglutaric acid dehydrogenase)
- tsl (torso-like)
- mlt (mulet)
- Gk1 (Glycerol kinase 1)
- ACC (Acetyl-CoA carboxylase)
- Mfe2 (peroxisomal Multifunctional enzyme type 2)
- SLC22A (SLC22A family member)
- Aldh (Aldehyde dehydrogenase)
- glob1 (globin 1)
- Mlp84B (Muscle LIM protein at 84B)
- Men (Malic enzyme)
- Wdr62 (WD repeat domain 62)
- dsb (debris buster)
- Pink1 (PTEN-induced putative kinase 1)
- PKD (Protein Kinase D)
- Lip4 (Lipase 4)
- Tg (Transglutaminase)
- Treh (Trehalase)
- ltl (larval translucida)
- sesB (stress-sensitive B)
- Lsd-2 (Lipid storage droplet-2)
- t (tan)
- betaTub97EF (beta-Tubulin at 97EF)
- smp-30 (Senescence marker protein-30)
- HDAC6 (Histone deacetylase 6)
- bgm (bubblegum)
- svp (seven up)
- if (inflated)
